Set: MP:0005505 thrombocytosis
Species: Mus musculus
Database: Enrichr library MGI Mammalian Phenotype 2017
Set type: genes associated with a phenotype

Genes (54):
- Dcc (DCC netrin 1 receptor)
- Ank1 (ankyrin 1, erythroid)
- Arsg (arylsulfatase G)
- Atp4a (ATPase, H+/K+ exchanging, gastric, alpha polypeptide)
- Atp6v1d (ATPase, H+ transporting, lysosomal V1 subunit D)
- Bak1 (BCL2-antagonist/killer 1)
- Bmal1 (basic helix-loop-helix ARNT like 1)
- Cbl (Cbl proto-oncogene)
- Cd55 (CD55 molecule, decay accelerating factor for complement)
- Clec10a (C-type lectin domain family 10, member A)
- Clic1 (chloride intracellular channel 1)
- Copg1 (coatomer protein complex, subunit gamma 1)
- Ctnnbip1 (catenin beta interacting protein 1)
- Dact2 (dishevelled-binding antagonist of beta-catenin 2)
- Ep300 (E1A binding protein p300)
- Fbxo7 (F-box protein 7)
- Fgf2 (fibroblast growth factor 2)
- Flt3 (FMS-like tyrosine kinase 3)
- Hba-a1 (hemoglobin alpha, adult chain 1)
- Hba-x (hemoglobin X, alpha-like embryonic chain in Hba complex)
- Hprt1 (hypoxanthine phosphoribosyltransferase 1)
- Jak2 (Janus kinase 2)
- Kcne2 (potassium voltage-gated channel, Isk-related subfamily, gene 2)
- Kit (Kit proto-oncogene receptor tyrosine kinase)
- Knop1 (lysine rich nucleolar protein 1)
- Lpin2 (lipin 2)
- Mdm4 (MDM4 regulator of p53)
- Mpl (Mpl proto-oncogene, thrombopoietin receptor)
- Myb (Myb proto-oncogene, transcription factor)
- Mybphl (myosin binding protein H-like)
- Mysm1 (myb-like, SWIRM and MPN domains 1)
- Ndfip2 (Nedd4 family interacting protein 2)
- Nlrp3 (NLR family, pyrin domain containing 3)
- Npm1 (nucleophosmin 1)
- Nqo2 (N-ribosyldihydronicotinamide quinone reductase 2)
- Pf4 (platelet factor 4)
- Pik3c2a (phosphatidylinositol-4-phosphate 3-kinase catalytic subunit type 2 alpha)
- Prpf6 (pre-mRNA splicing factor 6)
- Zfp36 (zinc finger protein 36)
- Rrm2b (ribonucleotide reductase M2 B (TP53 inducible))
- Rtbdn (retbindin)
- Runx1 (runt related transcription factor 1)
- Sh2b3 (SH2B adaptor protein 3)
- Slc19a2 (solute carrier family 19 (thiamine transporter), member 2)
- Slc5a7 (solute carrier family 5 (choline transporter), member 7)
- Smc6 (structural maintenance of chromosomes 6)
- Add1 (adducin 1)
- Steap3 (STEAP family member 3)
- Suz12 (SUZ12 polycomb repressive complex 2 subunit)
- Thbs2 (thrombospondin 2)
- Tpmt (thiopurine methyltransferase)
- Ttc39b (tetratricopeptide repeat domain 39B)
- URAHP
- Usp33 (ubiquitin specific peptidase 33)
